Phenotype: Reduced erythrocyte porphobilinogen deaminase activity
Species: Homo sapiens
Database: Human Phenotype Ontology gene annotations
Description: Activity or concentration of in the level of porphobilinogen deaminase (EC 4.3.1.8) in erythrocytes below the lower limit of normal.
Identifier: HP:4000199
Parent terms: is a Abnormal erythrocyte enzyme concentration or activity

Genes with this phenotype in their diseases (1):
- HMBS (hydroxymethylbilane synthase): ENCEPHALOPATHY, PORPHYRIA-RELATED (OMIM:620704, 3/3); acute intermittent porphyria (autosomal dominant) (OMIM:176000)
